Disease: dilated cardiomyopathy 1U
Species: Rattus norvegicus
Database: Rat Genome Database disease ontology annotations
Description: A dilated cardiomyopathy that has material basis in mutation in the PSEN1 gene on chromosome 14q24.3.
Identifier: DOID:0110455
Synonyms: CMD1U
Parent terms: is a autosomal dominant disease; is a dilated cardiomyopathy
Evidence codes: ISO sequence orthology

Genes annotated directly (2):
- Myl3 (myosin light chain 3): ISO from ClinVar PMID:25741868
- Psen1 (presenilin 1): ISO from CTD; ISO from OMIM; ISO from ClinVar PMID:10643802
